# Hypermetropia

Organism: Homo sapiens
Source: Enrichr library PheWeb 2019
Set type: genes mapped to variants associated with a trait
Resource: http://pheweb.sph.umich.edu/

Genes (31):
- AASDH (aminoadipate-semialdehyde dehydrogenase)
- ACAP3 (ArfGAP with coiled-coil, ankyrin repeat and PH domains 3)
- ARID1B (AT-rich interaction domain 1B)
- C1QTNF12 (C1q and TNF related 12)
- CCSER1 (coiled-coil serine rich protein 1)
- CNTN5 (contactin 5)
- COXFA4 (cytochrome c oxidase associated subunit FA4)
- DISC1 (DISC1 scaffold protein)
- HAND1 (heart and neural crest derivatives expressed 1)
- HS3ST4 (heparan sulfate-glucosamine 3-sulfotransferase 4)
- KCNB1 (potassium voltage-gated channel subfamily B member 1)
- KCNIP1 (potassium voltage-gated channel interacting protein 1)
- MEI4 (meiotic double-stranded break formation protein 4)
- METTL13 (methyltransferase 13, eEF1A N-terminus and K55)
- MGMT (O-6-methylguanine-DNA methyltransferase)
- NALCN (sodium leak channel, non-selective)
- NPHP4 (nephrocystin 4)
- PCDH19 (protocadherin 19)
- PPAT (phosphoribosyl pyrophosphate amidotransferase)
- PRELID2 (PRELI domain containing 2)
- PRKD1 (protein kinase D1)
- QKI (QKI, KH domain containing RNA binding)
- RASAL2 (RAS protein activator like 2)
- RDH14 (retinol dehydrogenase 14)
- SEMA3D (semaphorin 3D)
- SH3GL2 (SH3 domain containing GRB2 like 2, endophilin A1)
- SUCLG2 (succinate-CoA ligase GDP-forming subunit beta)
- TGFBR2 (transforming growth factor beta receptor 2)
- TTLL10 (tubulin tyrosine ligase like 10)
- ZNF14 (zinc finger protein 14)
- ZNF816 (zinc finger protein 816)
